Paguma larvata: curated Gene Ontology annotations
Source: UniProt-GOA
Evidence codes: IPI physical interaction; ISS sequence or structural similarity

apical plasma membrane (cellular component, GO:0016324)
- ACE2 (Angiotensin-converting enzyme 2): located in, ISS

cell surface (cellular component, GO:0009986)
- ACE2: located in, ISS

cytoplasm (cellular component, GO:0005737)
- ACE2: located in, ISS

mitochondrial inner membrane (cellular component, GO:0005743)
- MT-CYB (Cytochrome b): located in, ISS

plasma membrane (cellular component, GO:0005886)
- ACE2: located in, ISS

protein binding (molecular function, GO:0005515)
- ACE2: enables, IPI with UniProtKB:P59594 PMID:15791205; enables, IPI with UniProtKB:P59594 PMID:22291007

virus receptor activity (molecular function, GO:0001618)
- ACE2: enables, ISS
